# ZSCAN20 (zinc finger and SCAN domain containing 20)

Organism: Homo sapiens
Source: ChEA3 tissue library, all tissues
Content: genes co-expressed with the factor in samples of this tissue

Co-expressed genes (300):
STOX1, RIC8B, CHD8, TMPRSS5, AC005776.1, NOS2P3, INTS4, MTO1, PLGRKT, ERO1A, ABHD17AP1, ACY3, BOP1, MTHFD1L, ATP6V1E2, NOXRED1, RP11-133N21.7, ASIC4, BCL7B, SMIM2, MAGI1, RP11-304F15.5, PRPF40B, SPATA7, RTCB,
LRRC34, NMT2, TUBGCP3, NBPF14, INTS4P1, PLXNB1, ZNF707, NCAPH2, MAGEA12, SLU7, GPN2, USP32P3, GNGT2, PREB, KRT18P26, SLC41A3, SYTL4, EIF5P1, GRAMD1C, ATP10D, GABRA5, CXADRP1, SPIRE1, AC090505.5, KRT18P68,
KRT18P3, RGR, FICD, FOXA3, TMEM106C, FAM184A, GALNT14, GDF2, AZIN2, FNDC11, CH507-9B2.9, LRRTM4, ZNF264, OTULINL, SNAI2, RP11-109P14.8, RP11-195F19.29, RP11-379K17.5, RP11-39E3.4, KRT8P45, RETSAT, LIPG, STK17A, UBA3, FEN1P1,
OIP5, GPT, CTA-440B3.1, KRT18P14, AC073410.1, HMGN2P6, FAM181A, ZNF35, KRT18P23, RP11-927P21.9, PPP1R21, KRT18P38, PKMP2, PNPT1P1, KRT18P35, RP11-409K15.1, MAGEA1, SESN3, KRT18P10, CMAHP, TMED3, SENP1, RP11-761B3.1, KRT18P1, JADE2,
HNRNPA1P19, RP11-927P21.8, SRR, CBS, HAUS6P3, RP11-114H24.4, RP1-179P9.3, ATG13, UCN2, PSMD8P1, TOMM34, RP11-963H1.1, KRT17P1, ZRANB1, PRR35, TARS2, HAUS6, AFG1L, ARGFXP2, NDP, SIRAL2, NRBF2P4, PMS2, KRT18P11, SLC29A2,
PABPC1L2A, PPARG, APBB3, SMARCAL1, C11orf71, RP11-9L18.2, ZNF768, HNRNPA1P18, LY6K, PRDM16, RP11-142L4.3, ZPBP, LLNLR-285B5.1, OR51Q1, MGARP, SLC46A1, TRPC3, KCNS3, DDX50, CCDC22, CCT5P1, SCARB2, PHKA1, AHCYP2, TRAF1,
KCNIP3, DLX4, IPO7P2, HSPD1P8, DEPTOR, TAFAZZIN, CTAGE14P, NRBF2P3, ABHD17AP3, CNIH1, ARSL, POGLUT2, SEPTIN7P3, PPP1R26P4, RIOX1, RP11-728K20.1, ABHD17AP4, MCM9, ASB9, ZCCHC17, CTD-2290P7.1, TMX2, ZNF91, RALGAPA1P1, CECR7,
CRX, CNIH3, ILDR2, ACTR3B, HINT1P1, ZNF101, NRBF2P5, HNRNPCP7, CTNNBL1, FBXL7, RP11-676M6.1, RP11-1109M24.14, DTD2, BSCL2, KLHL24, RNF121, USH1G, C9orf72, PUS7, ABCA11P, P4HB, LL0XNC01-116E7.5, AMPD2, HINT1P2, ZMAT5,
MOB3B, THAP12P9, SETD2, RP4-657E11.10, PRUNE1, ADRB3, ZNF416, PHYHIPL, TEC, SUCLG2P2, EFNB2, GNG7, HNRNPCP2, ADAMTS6, PLD2, RP11-92C4.4, RP4-764D2.1, PAK2, TP53BP1, LRRC14, GHSR, ZNF107, CHRNB1, NBPF26, ARL4AP1,
BLOC1S2, CARHSP1, KRT18P16, SELENBP1, NRG1, SPSB1, HMGB1P27, RP11-567G24.1, UBBP3, NME2P1, UTS2B, VANGL1, RBMXL1, ECT2L, RBM19, ZFAND4, PCDH18, RWDD4P1, EIF4A2P1, RP1-7G5.5, TMEM187, TNKS, TP53RK, SF3A3P1, RP5-877J2.1,
STMN4, RBM5, ROM1, MOXD1, STK33P1, RP3-406A7.1, AFG2B, TUBG2, AC008694.2, DBIL5P2, IFT88, FBXO28, TEX26, ZNF527, TOMM20P4, RP11-687F6.4, RP11-159H10.1, CTU1, RBM18, TMEM169, HLA-U, UOX, SNF8, FAM182B, PCCA,
AC104651.2, IARS1, GBA2, HMGB1P37, RP11-265B8.5, MAP3K3, PRTFDC1, DNM1P51, GDAP1L1, NXF2, RP11-430C7.2, RP11-396M11.1, SLC34A1, SPACA3, CTH, NXF2B, RP11-478H16.1, DTNB, NRBF2, DNAAF2, PSMD3, STAP2, TMCO6, RP11-156P1.2, KRCC1
